# regulation of heart morphogenesis

Organism: Homo sapiens
Source: Gene Ontology annotations
Aspect: biological process
Evidence codes: IEA electronic annotation; ISS sequence or structural similarity

Any process that modulates the frequency, rate or extent of heart morphogenesis.

Genes annotated directly (1):
- SMO (smoothened, frizzled class receptor): involved in, ISS; IEA

Further genes annotated to more specific terms (8):
- BMP2 (bone morphogenetic protein 2)
- BMP4 (bone morphogenetic protein 4)
- DKK1 (dickkopf Wnt signaling pathway inhibitor 1)
- GATA5 (GATA binding protein 5)
- MESP1 (mesoderm posterior bHLH transcription factor 1)
- POU5F1 (POU class 5 homeobox 1)
- ROBO1 (roundabout guidance receptor 1)
- ROBO2 (roundabout guidance receptor 2)

Identifier: GO:2000826
Parent terms: is a regulation of animal organ morphogenesis
Regulates: regulates heart morphogenesis
Child terms with annotated genes: heart induction (8)
